Organism: Caenorhabditis elegans
Source: Alliance of Genome Resources disease annotations
Evidence codes: IEA electronic annotation

Associated genes (1):
- sta-1 (Signal transducer and activator of transcription 1): implicated via orthology, IEA based on STAT4 (Hsa)

Disease: disabling pansclerotic morphea
A localized scleroderma that is characterized by the rapid progression of deep cutaneous fibrosis or pansclerosis that involves the subcutaneous adipose tissue and, occasionally, the fascia, muscles, and bone.
Identifier: DOID:0081373
Synonyms: disabling pansclerotic morphea of childhood; juvenile localized scleroderma
Parent terms: is a localized scleroderma
